Gene set: CTCF_A549_hg19_7 (part 1 of 3)
Species: Homo sapiens
Database: Harmonizome dataset ENCODE Transcription Factor Binding Site Profiles
Set type: transcription factor binding site profile
Association: gene-transcription factor binding site profile associations by binding of transcription factor near transcription start site of gene in cell line
Measurement: transcription factor DNA-binding by ChIP-seq

Genes (7780):
RAB11FIP3, TUSC1, FRS2, NMRK1, TENM4, CRIPT, PIAS2, KLHL15, ADGRG2, ABITRAM, HHIP, FBXO46, DDAH2, PPP1R42, CCDC43, ATP2A3, RFK, PHF7, TBC1D10A, GSTCD, MRGPRF, ELL3, PLPP5, EAF2, SRI,
SPTBN1, ANKRD28, GADL1, POPDC3, TNPO3, COG2, AHSA1, DNAH6, GUK1, INS, ALK, CKLF-CMTM1, TMEM208, FAAP100, DDX23, PLCB2, RPL27, PTPRO, CCNT2, NMU, UBE2G1, KBTBD13, OPN5, VWCE, ADK,
IFI27L2, PCDHGB6, GDF1, TWF2, NIPSNAP2, STARD3NL, MIR4470, ZNF277, PRKD1, MIR592, EPHA4, JAM2, LOC100129520, TEX11, TRMT112, ELP6, INTS10, CFAP77, ARHGAP12, UBE2G2, PGLS, TNFRSF10A, MKS1, METTL8, BCAS4,
DROSHA, PRDM1, HOXC6, CATSPERZ, GRID1, ZDHHC16, DMRT3, MARF1, TMEM45A, PPP1R3B, CDK11B, CNN3, CTSL, PPP1CA, EIF1AD, STEAP1, ADAMTS12, KCNQ3, STAT6, PCNX1, NEURL1B, CENPB, SLC2A8, ZNF862, PARVA,
SLIRP-OT1, SEPTIN4, RGPD8, LARP1B, SF3B6, SPIN4, KCNB2, MIR4513, SATB2, SH3GL3, SDHAP2, KLHL29, EEF2, VEZF1, SCARA5, LOC100130987, OC90, DOCK5, TOMM40L, ZNF780B, DPH7, ST6GAL1, CADPS, PCDHGA2, SCAF4,
SLC35G5, FAM181B, TMEM200C, NDUFV1, H3C11, ACTRT3, DEFB132, CHAC2, CTBP2, POC1B, ZC3H8, B4GALT7, VPS54, ERMP1, LOC728554, MAPRE2, PSTK, NFIB, SREK1IP1, MSH6, MKNK2, SIRT5, SALL4, PRAC2, POLR2J3,
SLC32A1, NR1H3, DDX46, PIGM, MTOR, ABCF2, CYB5R4, CDKN2AIP, NDE1, IRX5, B4GALT4, TOP2A, AMDHD1, WNT10B, PTP4A1, MIR3615, ACOT1, LAMTOR1, SPACDR, IKBIP, MORF4L2, ZNF566, ZNF443, SFTPA2, LMAN2L,
FAM223B, GATAD2B, HNRNPU, AGAP1, ZBTB4, FRYL, FAM43A, SH3GLB2, ZNF221, MMAA, S100P, AURKAIP1, SELENOI, IL17D, EPB41L4A, PPP1R21, SLC12A2, SNX15, ADIRF, TMCC2, SLC6A15, FOS, CLSTN2, NDUFA8, CORO2B,
LOC643339, BAMBI, NKAIN3, CYP7B1, GOLGA8A, LAMC1, ARB2A, KLHDC9, DNPH1, EIF2B2, MIR29A, PSMD8, RAI2, PCDHB9, RIN2, PIGP, TARBP1, GAK, NSA2, SLC4A9, MIR202, ENTREP1, CELF5, LOX, EPRS1,
NAA80, NT5DC3, TRPV2, EOMES, SPOCK1, MTFR1L, LCN10, PATZ1, NPPC, E2F5, KLHL12, RBM47, ZNF365, MIR622, MIRLET7B, CEBPD, NDUFA5, HIRA, TMEM97, ODAD1, RALA, SLC22A11, TNNT2, GPR27, CCDC38,
DOCK4, NTMT1, SEPTIN7, GPR37, KMT2E, PARP14, MIR564, MIR3591, PTHLH, MIR1538, LOC100505658, STKLD1, CMPK1, PSMD14, CERT1, BACH2, METTL5, CUL5, AGAP3, CHPF, REEP5, KBTBD2, RAB8A, ZNF436, MTHFS,
ERI1, BLTP3A, PARD6G, GAS6, H2AC13, NME4, CD6, CFL1, PER2, ST7L, ZNF180, EID2, DAD1, TBC1D21, SIK3, PGRMC2, ZNF768, MIR129-1, IL36B, TMEM217, USP32, MYLK, CCDC163, CD160, MIR145,
SERTAD1, SNORD139, KCTD18, CFAP61, LCE3A, ITPK1, PCDHB13, CHN2, PPFIA1, FATE1, ABCC1, STARD8, MAMLD1, ANKRD11, DOC2GP, AKAP8L, KIAA0319L, MRM3, APP, COMMD10, FAM66A, LOC100288748, AASDHPPT, NR4A1, C14orf119,
NUP210P1, RELL2, CARMIL3, ADCY9, MIR4683, CFAP299, EPM2AIP1, CDC37L1, DHRS4, WNT9B, PYROXD1, DDX6, KANK4, EIF4E, THRAP3, PCYT1A, PRRC2C, CEMIP, JMY, COL6A4P1, WWP1, RMC1, C2orf66, MAPKBP1, ZSCAN12,
NOL9, LY6K, MOGAT1, MLLT11, CX3CR1, AKAP5, C6orf89, GALNT13, SLC25A24, ERO1A, HSPA5, CUX1, GALK1, TMEM63B, AK3, GP1BB, SNAR-A3, H4C2, KRT7, PIGY, PRKAB1, KATNBL1, DPY19L1, LMBR1L, MIR4485,
SVIL, CA12, DNAJB2, MRPL55, UBQLN4, CECR7, HCRTR1, ADPGK, CAPN5, DTX2, KRTCAP2, MIR124-3, ACOX1, MRPL41, ZSCAN25, POLR1F, H2AZ1, NUDT4B, CABCOCO1, DESI1, CARMIL1, CLEC12B, MIDN, KIAA1549L, ZC3H12A,
SORD, ZNF702P, DDX31, KRTAP1-1, FAM66E, PLRG1, STARD13, PCDHGA6, GHITM, C15orf40, MPV17, NUSAP1, HSD3B7, ZNF799, TUG1, STX3, THAP11, EP300, CNNM4, ACVR1, MRPL4, FGF18, LAMB1, SRSF3, YTHDC1,
H2AC14, ACTL7B, CTCF, PCBP1, PITPNC1, SELENON, SNAR-D, MSH3, PROS1, NSUN4, SETD7, LINC00652, GAN, UBE2H, GPER1, CBLN2, ERBB2, SLC13A2, SAXO6, NEK1, SAMD11, CDRT15P3, DTD1, VPS26A, SEMA6A,
FFAR3, TINF2, CSHL1, MED13, MXD1, SCARNA11, GLTPD2, WWC3, NAE1, SELENOS, BEX2, RHOJ, PRR15, MIR601, MAIP1, KLHL23, MARK2, LRRC38, GATAD1, ELAVL3, DLG4, FAM76B, SPPL3, PARP16, PLXDC1,
IL1RAPL1, PAPOLA, SPTLC2, STEAP2, ASB6, UBC, AKR1C2, VAV3, CXCL2, MIR4522, PCSK1, KIF15, ANKRD20A4P, NSUN5P1, GEMIN8P4, APLP2, TRAPPC3, INSM1, PCGF6, ZNF585A, PABPC1L, MIR4690, ZNF618, TPST1, AAK1,
CASP9, NFIC, LOC285847, DDTL, GAB1, DCTD, GEMIN6, LPIN3, YARS2, ZBTB7B, CACNB3, CPEB1, DCUN1D4, FAM177B, GGNBP1, TRIO, MIR942, ACTL6A, PSG2, ARHGAP19-SLIT1, TP53I11, NRBF2, PYGB, SUFU, BRWD3,
FRMD5, DRG2, PDIA3, DEFB123, EPHA1, SAXO5, NDUFB3, SGK1, NPTX2, RPS6KA6, CDC14A, BCAR3, TEX261, ENOPH1, CMIP, ALDH3A2, NEBL, CCNL2, CFAP68, CTTNBP2, KCNJ2, SYNGR1, PLK4, NTN4, JMJD1C,
PTPRN, SNORD89, TRIM65, PCLO, TIMM22, LOC286437, PCDHA11, STPG1, PLCXD2, CCDC144A, FBXO17, SUPT3H, MSRB3, RNASE8, SPMIP8, ORC2, PPP1R12A, HADHB, ANKRD39, ZNF385B, SLC2A4, MIR3167, SPMIP4, MIR4291, PTPRD,
PCGF1, MTMR6, PCDHA8, FBXO7, BAK1, PEX11G, RPL7, EIF5B, MPV17L, H2AZ2, TRIM13, DPY19L4, PRP4K, DDX42, KAZALD1, SAA2-SAA4, LOC644838, ASB3, BMI1, QSER1, FNDC5, GNPTAB, SINHCAF, KIF27, MYC,
TPMT, SENP3-EIF4A1, FBXL19-AS1, STAG1, INCENP, EXOSC8, PCDH15, ROBO3, ENTPD6, TOM1L1, CEP95, THRB, MIR3684, DZIP1L, PCCB, ZBED5, MIR3609, PRCP, ELAPOR1, ENTPD4, TTC14, MIR122, OCRL, MIR3155A, ATP6V1G1,
YPEL5, WBP4, RPL32P3, ZNF205, NALF2, AGMO, RTN4, PES1, MTR, CUL9, MAPK1, KCTD17, STRA13, NCBP3, LOC100132891, SH2D5, ZNRF1, SIRT4, INF2, MAN2B2, ZNHIT2, PTH2R, C1QC, HPCA, ITGB8,
TEDC1, PDE3B, C2orf69, PAQR4, LOC100128993, TONSL, KITLG, XIAP, SERINC3, BCL7C, SNRPD1, FSTL4, APOA5, LENEP, ZNF148, EDEM1, NTAN1, ANKRD18DP, SPATA7, SLC33A2, AJUBA, LINC03040, SCN2A, H6PD, TSEN34,
XCL2, SLC10A4, NDUFB7, ATXN7L3B, RASIP1, TXNDC9, ADGRA3, UROC1, CAMLG, HSD17B7, ANKRD31, PBLD, TCF24, HTR7P1, DDX10, SLC25A23, TMEM242, LOC100129620, PRAME, LOC256880, MDP1, CHPT1, RPGR, LOC283335, SGTA,
MRPL34, RBM22, POU6F1, FAF2, IMPA2, TEN1, SPECC1L, UBB, IFNAR2, FAM171A1, FKBP14, CCS, FDXACB1, CREBBP, WDR26, WAC, FITM2, LINC01621, MVP, FAM229B, TXNRD1, SV2B, LEPROT, MTFP1, ZDHHC8,
CLCNKB, NPRL2, SPINK2, AFTPH, ZDHHC8BP, DACH2, RORA, TMEM51, MIR197, ZC3H7B, AJM1, F2R, ABCA17P, HS3ST3B1, MIR24-1, NANS, BMF, TNFAIP8L2-SCNM1, DRC12, CASKIN1, NRK, SLC25A38, CBL, PNOC, VN1R2,
NDRG4, ZMPSTE24, GMDS, MRPS34, TMEM67, PRICKLE1, TRMT2A, UBALD1, CACNA1D, ZYX, PIGH, TTTY1B, UQCRC1, CYB5R3, KIAA0513, FAM163A, GABRG3, DPP9, NIPAL3, SUGT1, APAF1, SOCS2, MAT1A, BBS5, TP53,
ZNF778, TTTY1, LAMTOR5, GFRA1, STBD1, SH3PXD2A, KLLN, NDUFAF6, STEAP1B, ATG12, PRRG1, CMC1, SFMBT1, KLHL3, MADD, KCTD19, ZNF670, TSEN54, FAM162A, POLR2A, DYNLT2, DHDH, AGO2, REXO2, HMSD,
EXOSC6, MATN4, PTGER4, GRB14, CLTB, HIVEP2, CNOT8, ZNF582, DCTN2, CLIC2, HINT1, ALDH5A1, ARF4, RFESD, HMGCLL1, TSEN15, GNB1L, MAP1LC3B, ANKRD9, ATP10D, KDM7A, LOC730102, SLC35F3, HSD17B12, GARIN1A,
LOC100505549, TADA2B, PHLDB1, MIR101-2, MTX2, UBE2A, SLC9A4, ADISSP, SSH2, NAPB, CMAHP, MARVELD1, TBC1D8, TMEM267, CDK17, CCNI2, RAB32, NRTN, MBLAC2, CSH1, DOCK8-AS1, RASD1, RNF216, LINC02210, PDZD11,
LOC645513, SLC24A4, BTN2A1, CTXN1, TATDN3, PLAUR, CCDC112, NCKAP1, CITED2, MRGPRG-AS1, GOSR1, SEPTIN7P2, SEC62, PCNX4, MORC4, SDHD, ISCA2, OXLD1, CFAP47, C3orf52, LONRF2, ERICH5, USP38, TFE3, FIG4,
EPC1, SNAR-A10, MND1, TRAPPC8, VTRNA2-1, FAXC, FMC1, KIF2A, BPI, TEF, DZIP3, ZFTA, DAAM2, HOXA1, SMAD4, CREB3L2, CAB39, OR4S1, NFS1, ZNF250, KDM1A, PRKCH, MYCL, MIR492, ZNF491,
CD2AP, SYPL1, SNAR-B1, AP1AR, VGLL2, BICDL1, CD81, NSG1, NBPF10, MIR3158-2, ENAH, KLHL5, PCIF1, PHLPP1, EPB42, PAFAH2, SFR1, PTGER1, PLPP6, EFHD1, ABR, MAP1LC3C, AKIRIN2, RELCH, KCNJ6,
ZFYVE9, INPP5E, KLF2, MIR3613, MLF2, LOC100287042, BAIAP2, FOXG1, ADRA2B, GRHL1, PRR14, RAB21, MIR210, KIF1A, KBTBD7, PPP4R2, DEF6, POMP, HDAC9, RUNDC1, PCDH8, GUSBP5, PIM1, ZBTB11, CCDC6,
ADRA1B, SEMA4B, TIMCC, DCAF10, RALBP1, DKK2, ANO1, COA1, NECTIN1, PCDH10, GOLGA5, ONECUT1, LINC01963, PLPP1, MIR4757, METTL17, SDC1, LOC339529, WFDC10A, IRAK4, UBE2L6, N4BP3, FMO5, LIAS, EGR2,
ATP5PF, CMTM3, C8orf48, APBA2, FLJ33534, PSMG1, TMEM260, USPL1, NPHP3, ELK4, ACP1, ESRRA, PCDHAC1, PKIG, THOC2, PRMT1, ATF4, MATCAP1, UBTF, GYG2P1, DCLRE1A, MYG1, GPR149, ST8SIA6, KCTD11,
IL19, TAFA2, SIKE1, MINDY1, RPL23AP82, CILK1, RAP2A, OSTF1, FOXC1, DCAF16, PSG5, SLC30A1, TUBB2A, WWOX, NPC1, ZW10, ERLEC1, POLD2, H2BC5, NPAP1, PAXBP1, GSTM4, CLASP2, FXN, RIPK2,
MRPL11, VASH2, TJP2, SPAST, DLL3, CDAN1, CAMK1D, NTRK2, CHMP6, PPP2CB, FUBP1, AQR, EML3, CDKN3, UBFD1, KHK, MIR4674, TINCR, PTPN13, SYT17, METRN, AJAP1, SNORD50A, TGM2, OTULINL,
ROMO1, CD58, ADRA1D, MSRA, MAX, GULP1, MTHFD1L, DUSP5, SNAI1, AAA1, CENPI, TNFRSF11A, RNF2, SNAR-H, SLC16A4, CCR5, GPATCH4, CFLAR-AS1, BRI3BP, FAM216A, CDK11A, DNAH11, PSG10P, NR5A1, NIP7,
ZBBX, MYO7A, MRGPRX4, GLIS2, DFFB, STAG3L3, RRP8, HOXA10-HOXA9, LHX6, ELOVL2, MIR4652, SCO2, LOC729609, SPRED1, CNPPD1, WASF1, TTC22, ZCCHC4, AQP6, STPG2, DDX60L, RAD21-AS1, ATP5MJ, USP27X, FOXA2,
HIBCH, RNF217-AS1, LHFPL7, MIR3614, PGGT1B, ZMYM2, ELL2, SAXO4, UVSSA, LIMK2, RBM15B, CTNNA2, NPPB, UTP3, SLC25A40, PCSK5, PARD3, MISO1, SGMS2, SULF2, SNAR-A9, MBOAT1, ALDH1B1, ZMYM3, ICE2,
CRIP3, ACSL4, EIF5A2, IER2, RPN2, CD80, CDK5RAP3, GFOD1, ZNF544, EOGT, ATG16L2, WARS2, MIR3124, LMOD3, HSD52, NUDT15, LOC613038, COL13A1, DSG2, RNF220, HACD2, GCA, UBE2J1, SRPK3, HROB,
LOC440117, SDHAP3, ARHGEF16, TMOD4, HES5, UQCRB, HTRA2, GLP2R, KRT19P2, ZNF692, NDST3, DCAF5, MAP3K3, MIMS1, TXNRD3, MTFR1, SLC61A1, COL4A4, ST13, PRSS38, SH3RF1, MIR1184-1, SOFU1, FAM111A, TLE4,
OR2F2, SPRR1B, RRM2, CISH, CYP20A1, ZNF785, RAI14, AUTS2, RBL1, PPIC, PLD5, PDE4A, ERCC5, TOPBP1, LOC113230, SSPN, ANKRD44, CEP70, SCARF2, GGA1, LINC00207, MIR638, SLC34A1, HMGB3P1, IARS1,
TRAPPC2, TMEM250, PEX2, C7orf57, NEK7, CYB5D1, CIRSR, ATP11A, CREG2, DYRK2, MANSC1, MIR4739, GCG, PHKA2, TRPC6, MYL12A, NUDT5, UBE2W, PDE7A, MIR3659, PTPRT, KIAA1549, CNEP1R1, ZNF593, MYO5B,
MRPL38, PRSS12, ZNF79, MYCN, HCN2, RIN1, NEFL, PCSK7, CYP1B1, ZBTB20, ANKRD36B, HP1BP3, NDUFA6, EP400, FANCG, ATP6V0D1, LOC339803, WDR18, PDCD11, FKBP8, BACE1, CDON, BARHL2, PEG10, ITGAV,
TUBGCP5, ISM1, LYPD1, EIF3C, RMRP, CDH2, ARPC5, CCDC74A, TBL1Y, LRRC71, NLRP8, ARF5, GGT3P, MYO3A, UBA6, RSBN1L, ZFHX3, FAM241A, IL6, USP20, DUSP3, KIFBP, KCNG3, TMEM170A, ACOT4,
MARCHF2, CAMTA2, PHF6, LOC389247, CERCAM, CYP3A7, DISP3, EPDR1, MIR4664, TCF7L1, CDC42BPB, ZNF503-AS2, FBXO41, LOC100507577, CALM2, TPM4, IGSF11, NSL1, TIMM44, MAGEA8, LARP7, SYT9, TRIM9, FTSJ3, GPSM2,
ORAI1, TMPRSS9, ZNF184, CPSF7, KLHL30, VSIG10L, CRELD1, DOCK10, AIG1, PDLIM7, SSBP2, USF3, SHC4, OR51E2, MAST4, PABPC1, PLD1, EIF2B4, ZFY, DHFR, NEU1, LOC100190940, CXXC4, MEAF6, LACTB,
HFE, TOMM6, FAT4, RNU5D-1, TEN1-CDK3, PCDHGB5, ELF3, MIR1908, ATG2A, CDR2L, KEL, RUBCNL, MFAP3L, UBE2Q2P1, COX14, STAT3, CCDC63, TMEM219, AHI1-DT, VCP, LYL1, BAD, SLC26A4, RFPL3, LACTB2,
BMS1P1, CD2BP2, MLH1, RIC3, TSEN2, ZDHHC5, RASSF5, HDAC3, CELF1, RBKS, ZNF440, KRTAP10-5, CCDC3, ZNF280B, SNAR-A14, FABP5, LOC63930, HNRNPK, METTL4, E2F2, CFAP90, SNORA7A, FSAF1, CARINH, C12orf71,
CASP7, OXSR1, PTPRS, ALG10B, CCNT1, WAPL, BRINP3, KIAA0232, ZC3H7A, RTKN, LRRK1, LINC00102, PPP4R1, MBTPS2, CACNA1S, NADK, C4orf46, B4GALT6, CD1B, CERKL, VASP, NCOA6, HSD17B14, OGFRL1, ACTN1,
MIR1260B, SRSF4, KHNYN, BCL11B, FGD6, ZNF22-AS1, SLC35A1, FASTKD4, RAD21L1, CRABP2, TTC7B, ZNF20, ZNF385A, LINC00115, FAM194C, MIR3618, VAV2, DHX8, RRAGA, TTPAL, B3GALNT2, CENPO, SEC22C, YDJC, SNORD36C,
TMEM215, NCEH1, NME2, INTS1, RPL30, ANKRD36, CXCL5, H1-4, MIR1252, HMGN4, RLF, AHI1, SETD9, RAB11FIP2, FANCF, EIF3F, ZBTB17, NUDT22, CLCN3, PMS2P1, ALPL, ZNF256, PRSS42P, PHF19, LTBP2,
GAREM1, SCAF8, PRTG, CCER1, PARL, PTBP3, GDPD3, TCEAL1, JAG1, HERC2P7, RNF144A, ZFYVE28, FOXD1, CHRNA7, DNAJC11, DNAJC22, PRKACB, FAM76A, URB1-DT, RASL11A, GNPDA2, FMN2, IDE, CD8A, BNIP3L,
POLI, TRIB1, EMB, RAD51D, FAM224A, FBXO38, BLID, CA5B, BECN1, RRP9, DYNC2H1, MACROH2A2, ZMAT1, SRP54, PSMD11, CA14, HOXD8, OVCA2, TLN2, TMEM116, NUDT19, VIT, MYOM3, PREX1, ASB12,
MALT1, ETNK1, IKBKE, MIR4785, TBC1D22B, VSIR, MBP, ODAD3, SEC14L1, CHCHD4, ZSWIM5, GATM, HERC2, TMED3, ATXN7L3, GRB2, COL14A1, RPL26, PCBP2, MRPL30, ZFP69B, HDHD5, CHD9, HIP1R, MAF,
POFUT3, RSAD2, TRAM1, CNNM1, N4BP2L2, CENPS-CORT, ACO2, C16orf95, POLG2, ZBTB34, RAN, RHOT2, NETO2, STUM, MMD, FUNDC2, NIPAL2, COG5, RANBP9, GATA3, OR3A1, MMACHC, TUFM, ATP8B3, KCNS2,
SSX5, TSPAN6, DRC2, EVC2, CD99P1, YKT6, SDC2, ZEB1-AS1, LOC100630918, PNRC1, C1orf52, PPIL6, ALG13, WDR88, NOA1, RBMS3, POLR2J, ATAD2B, LOC554223, FGFR1, ARAP2, STXBP4, TEX35, STK39, GSN,
ZNF70, ABCC6, TAF1C, CAV1, ZNF502, RFX3, EXD3, BMPR1B, SNORD35A, BICC1, GFI1, PRTFDC1, SEPTIN9, HAO2, NUP50, CRTC3, PLEKHG1, SYK, ALX4, CPLANE1, SEMA3C, PTPN11, BLOC1S5-TXNDC5, CCSER2, ADAM15,
DEPDC1, LNPEP, PCDHA6, MATN2, ITPKB, RNMT, CREBRF, B3GLCT, PSRC1, SLC31A2, IMPDH2, CTDNEP1, FOXL2, CLYBL, ACSL3, RAPGEF6, TMBIM1, ATP6V0A1, DNAH14, MIR4443, GLUD1, HNRNPA2B1, NPY, EZH1, ZDHHC1,
RBBP5, DYM, SHLD2, HCRT, MACROD1, NCOA4, H2AX, MLNR, LOC286189, LOC100505795, NT5E, MPP3, UCHL3, LOC100630923, CRY2, MEF2D, ATP5ME, SMIM5, KLK10, WDR82, SLC9A8, MCHR1, TENT5A, LOC286238, RSAD1,
THOC1, AAAS, SYT6, XDH, SLC16A6, MRPL44, UCHL5, HSBP1L1, E4F1, DARS2, GNB5, RNF215, PIGB, SAMD1, MGST3, NCDN, CILP, ULK3, MLH3, FAM53B, DPY19L2P3, KCNQ5, PCBP1-AS1, ANKMY2, VCX3B,
LOC100505666, C1QL2, CUTA, FOXL2NB, PRDX5, LOC284632, TMEM106A, MIR148B, INHBB, NBPF7P, SLC22A23, NXNL2, SNORA17A, LHFPL6, CYP2A13, ITGA6, ZC2HC1A, HAUS3, TCHP, PRRT4, MBTPS1, SYNE2, UTP23, SMCO4, CATSPERG,
SMIM11, S1PR5, MAP3K15, CCNJ, SLC25A5-AS1, CNPY2, GGACT, CMTM4, C19orf12, ARCN1, SLC4A1AP, CDC14B, XRCC6, TMEM82, ARF6, TBX18, PSMA7, NFASC, ZSCAN21, MIEN1, DUSP14, FTCDNL1, BRWD1, DNAJC9-AS1, AXIN1,
TTC3, TRIM8, OR4D5, SACK1D, OR2C3, XPO5, PPARD, SYN1, HTR3B, BOD1, HOXC4, SP4, ITGA10, MCL1, SCGB2A2, FJX1, C10orf90, ADAMTSL5, ABL1, ALDH3B1, PPA1, NDC1, LOC100506023, PRLR, MYO1F,
SNX7, TRIM3, SEC24B, AZI2, KLKP1, CCND1, TDRP, CCDC74B, HTR1B, P2RX4, PCDHB3, MIR17HG, FAR1, SRD5A1P1, PXDN, YBEY, YAF2, CLU, HMGA2, GTSE1, TRAM1L1, RPL32, DKC1, BANK1, SYT8,
STAG3L1, CYP26A1, ANKHD1-EIF4EBP3, MIR4515, FBXL17, TCAF1, FAM47E-STBD1, TFG, TBC1D12, ALG5, THAP5, TMEM141, PRKAA1, INSL6, MIR4740, OR7E91P, HUNK, CFL1P1, PRR7, LOC643542, SNX1, AQP11, TNS1, FRMD6-AS1, PGLYRP2,
GXYLT1, WDR47, LINC00473, BANF1, PIR, FAM151B, LINC00475, SNCA, HNRNPUL1, MED20, HSPA2, MIR9-2HG, ST3GAL5, FRMD4B, MYL6, SRCIN1, PKN1, FOXN2, DCAF17, CRYM, SCAI, SCN3A, COL2A1, GFER, KRTAP5-10,
TTLL4, POLA1, ANKRD6, WDR6, LOC100507373, NEO1, LOC388242, CPNE1, WWC2-AS2, OR1E2, ZXDB, H2BC9, POM121, SLC25A44, LOC150776, RESF1, LOC389765, MDM2, GJA1, WFDC12, CCDC142, NFU1, LYN, KIF26A, LXN,
LOC400655, WDR25, ZBTB33, TMEM92, OR3A3, DOCK3, GTPBP4, APRT, VEGFC, DHRS4L1, PDGFRL, PPP4C, RBM12, MAGEE2, CHD1L, C1RL, ATP6AP1, GNAT1, NPAS3, DENND2C, PMEPA1, FZD4, BGN, PDXK, TIPE2,
SBDS, ADAP1, ENO1-AS1, HS3ST2, ZNF503, RILPL1, POLR3K, TMX4, GLCE, C1QB, RGCC, XKR8, SIRT1, TP53BP1, CCPG1, NCK1, MTRNR2L8, CCDC178, H4C15, EVI5L, MIR193A, METAP1, WDR31, LIN7B, MAD2L1,
SOCS4, RAB12, FLJ36777, MAPKAPK3, ZNF346, LOC729966, IMMP2L, IKZF3, PIN1, CRPPA, C1orf220, WHAMM, ALKBH1, GHRLOS, GPR137C, AP1S2, CYB5R1, FAM221A, LPXN, AGBL3, MRPL23, DGCR6, PPP4R3B, MIR762, TBC1D1,
ANKRD45, NHEJ1, ELP1, NIPSNAP3A, SPRY3, TSPAN17, DSCC1, LRRC8C, TBC1D10B, SURF4, SH3PXD2B, LSM6, SEPT5-GP1BB, LRRC36, DAPK3, SEL1L3, RMDN1, STAMBPL1, SLC25A48, CA11, TARS2, IFT46, SNAPC5, PCM1, WNT2B,
PCDHA5, RNASE7, NID1, KCNT1, CRMA, PLCE1, TIMM23, SPATS2L, ENDOG, IDUA, NRGN, MCM3AP-AS1, ASNS, JRK, TIPARP, COLCA1, RRAGB, OIP5, LPCAT3, ADAM19, TCP11L1, FBN2, SERPINA7, GFM1, CEACAM6,
LOC100268168, EPO, MYNN, NNMT, PCDHB11, FCHO2, DCDC1, PLPPR5, MARS1, LRP1, ZBTB21, COXFA4L3, ADGRF3, SLCO4C1, TTC7A, ZDHHC13, UQCC2, DMRT2, GDF7, TTLL12, FBXL13, MBOAT4, ERP27, ABHD14A-ACY1, GPBP1,
GON7, KCNS3, ADORA2B, ZNF843, ANAPC2, EFNA4, CGB1, PCDHGB1, ALKBH6, PRSS50, TMEM263, SSTR5, GPRC5A, TPX2, KLHDC1, MED30, PTDSS2, LOC100270804, NPAT, TRIP10, VWA5B2, CTHRC1, OR1E1, FCGBP, PLSCR3,
TNS3, NDFIP1, PGAP4, VTI1B, CLDN23, SCN8A, PALM2AKAP2, DCP1B, CNTNAP3, LIN52, TRHDE, MACC1, ARHGAP5-AS1, USP15, MAP2, ACBD6, POU2AF3, HSF2, COL12A1, KDM6A, ZC3H13, CHRAC1, CORO1C, FZD7, TMBIM4,
UQCRBP1, CACNA2D1, RPS6KA2, INTS6L, MIR92B, SMAD3, STAU2, BANP, PILRB, YTHDF1, MARK3, STC2, PLOD2, PRPF38A, GPRASP1, PPM1D, PLXNA4, MIS18BP1, GDPD1, ISY1, DMAC2L, UIMC1, SRD5A3, LASP1, RAP1B,
TH, CD24, ESPL1, P4HA1, RUSC2, CCDC144CP, H4C14, SNAP91, METTL25, RASGEF1C, NKIRAS1, SLC6A17, CIART, SPEF1, ALS2CL, TMSB4X, MRPS28, CCL8, HEPACAM2, ZSCAN2, SESN3, MIR3925, DCLRE1B, CIMIP2C, MAML3,
PRPH, QTRT1, LRP4, FBXO43, LAMC3, NPR1, FAM9B, CACNA1H, MUC1, DOK2, CCDC71L, MIR2277, DPH1, SLC6A9, AGFG1, RPP25L, SOCS1, SLC4A8, ZNF594, ZNF18, SMNDC1, SPAG8, GPAT4, MIR4743, CORO2A,
SLC1A2, CAD, PODNL1, ICAM1, WDR89, ABT1, C16orf86, FBXO6, SLFNL1, OS9, BLVRB, PSTPIP2, NMNAT3, PRDM5, CFAP418, OSBPL6, MIR200C, BBIP1, ZEB1, STIP1, U2AF1L4, MIR3917, LRP10, DYNC1I1, ARHGEF40,
XKR9, LBX1, MYH7B, SNORD87, PRMT5, ALAD, ODR4, SF3A2, ZNF438, OTUD1, CGRRF1, PWP1, ICA1L, SLC23A3, EVPLL, PTRHD1, INA, COL1A2, UCK1, ZMYM4, PPP2R5E, H3C10, ZC3H10, GTPBP8, CD209,
CFP, MARCHF5, KAT6B, RNF24, FXR1, SNHG12, WFDC2, TBC1D7, SEC24B-AS1, GAS1, NPR2, EI24, PPP3CC, SEMA3A, KCNK13, MAP6, CBX6, THAP6, ITPRIPL2, LOC284009, KIRREL1, THAP10, DICER1-AS1, PCDHGA7, MCIDAS,
ABHD13, YBX3, SLC39A10, EIF2S1, ALDH1A2, TTC19, CSH2, LOC100499194, ERRFI1, LOC100132352, MX2, FNDC3A, ANKMY1, ATG101, MARCKSL1, GRIN3A, CEP43, RANBP10, MIR4322, GLI1, SNHG5, SUV39H2, TCERG1, CARNMT1, MIR1281,
ABTB2, DUS4L, PLEKHG4, NOTCH1, FXYD3, POLR1G, PDS5A, ZNF684, RERG, LOC100505478, EPHA2, HNF1A-AS1, TTYH1, ZFP91-CNTF, ZSWIM6, KCTD20, C4orf36, POLK, EPHA7, POGLUT1, GPKOW, CHST13, NSUN6, ATP6V1F, COL5A1,
MASTL, ERBIN, TAF6L, ACTA2, KBTBD3, PPM1K, STIM2, TACR3, TAFA4, HPGD, MTMR3, ATXN7L2, NOAZFP, BAX, TP53I3, FBXL8, ARG2, ATE1, POLR2J4, SMG7, LOC100128239, IMP4, NKX2-1, MINDY2, CTSO,
HNF1B, NOVA1, ROM1, DDX5, RNF7, PWWP2B, ADRB3, C6orf141, ARHGAP19, CRACDL, CASP8, TMEM114, ZNF568, SAMD10, WNT4, PTK6, TAF13, AK5, BTBD18, TBPL1, EGR4, SNHG11, RAX, ARMCX5, PCDHB8,
SYN3, CHIC1, NRBP1, FAM24B-CUZD1, COPZ2, RPS17, SLC4A4, CDH24, TWSG1, SKI, LOC728743, OAT, GLCCI1, GPRIN1, C2CD3, LINC02716, HELZ2, MTMR10, WDFY2, NRG2, ANKRD20A8P, HYOU1, EEF2K, DIAPH2, CCBE1,
DUSP1, MLEC, NRDE2, ZCCHC18, ZNF511, ST6GALNAC2, CCL23, PLK2, LOC100128164, KRTAP10-4, SMIM45, ADRB2, SLC2A11, LDAF1, DNAJC25-GNG10, RAD21, AANAT, LYSMD3, ADAM10, ATL2, PITRM1, TDRD7, ATXN3, ITGA4, LCN8,
ATG5, MICAL1, VSX1, PPP1R26, STRIP2, ATOH7, TRIM54, CHST11, POLM, PACS1, CEP162, GPAM, DNAJC3, INHBE, C20orf203, SLC25A5, BMPER, SSU72, GDAP2, ISLR2, POLR2H, TMEM121B, PCOLCE2, RPL22L1, TLR6,
ITM2C, HTR1E, WT1-AS, ATL1, GRM8, TMEFF1, ARHGAP26, WIPF3, PEX5, ZFP14, SLC6A6, WRAP73, BARX2, SLC35F5, ETFDH, MPPED2, BAG2, DSEL, KLF14, ATP7A, TAB1, HIPK1, ZNF670-ZNF695, TPTE2P1, CGN,
DMXL2, PKD1P1, OR4M1, FOXA1, MIR1306, RPS6KC1, MYBL1, JPH1, HMGXB4, MIR3678, KHDRBS3, NUP37, CLN3, TSPAN14, C17orf75, MACIR, PSMA3, EDEM2, ADCY5, BRIX1, SELENOV, TNFSF13B, MGC16025, GALNT10, TXNL4A,
BTG1, H3P6, SNX3, ATP2B4, STX6, TLCD3B, ZNF559-ZNF177, RASGRP1, ZSCAN20, HTR6, PCDHGA3, NMNAT1, BCAM, MIR4787, RCAN2, LOC283731, IFFO1, MNAT1, HGFAC, PLCB3, ELAC2, MARCKS, CDIPT, TUT4, PPP1R9B,
STOM, DUT, MPZL2, EYA1, MIR4783, SLC16A14, CSMD3, FNDC3B, SLC35G2, USP42, TTC13, MAP2K1, SLC37A2, TMCC1, NIBAN2, PSG6, NOTCH2, GRK4, ARHGAP17, RLIG1, UNC13D, PSG4, ATP9A, PRND, HGSNAT,
PSG9, IL6R, STYXL1, NPFF, MIR1181, MYORG, ARHGEF3, CPE, JAG2, ARL4A, LOC100192426, KRABD3, USP2, PON3, ZFAND5, LOC100288181, GLIPR1L1, NUDT17, TULP2, ELAVL4, MIR675, FERMT3, HRK, LOC653486, TAFA3,
C5orf15, RBPJL, ZNF783, CLEC11A, TRADD, RAB31, TMOD3, TMC5, FGF1, WDR3, FKBP5, LGI4, DIRC3, SLC35B1, PRPF40B, SDF2L1, SIK1, FGFR2, RASSF6, ASTN2, MICAL3, MEGF11, MRPS11, TRIB3, PRPF40A,
SLC44A3, OCA2, ZNF284, SLC39A8, RHOV, SP9, NCOR2, NWD2, ENTREP2, NAPA, PKP2, TSC22D3, HSP90AB1, PLGRKT, BCL2L1, PPIB, LAMA5, PKN2, SPIN2A, CCN1, BACC1, ZC3H12D, EMC4, AP2A2, DLL4,
RRBP1, TMEM161A, MIR484, SAMD5, FMNL2, CDK9, CCDC175, SMIM8, POLH, FBXL5, HOMER3, CISD3, LAMA4, PAX9, HSD17B10, RHOT1, BEX5, HYAL3, NPY6RP, SETD1A, TLR9, GABRB1, LIG1, SCARB1, ZNF589,
TUBGCP3, FNTB, COPS7B, ADAMTSL4, EZR, PAQR8, PLAGL1, PTMS, SMYD5, RALGDS, RNASE1, PTGES2, HEG1, SYMPK, TMEM18, FAHD2A, CHN1, DNM1, NKAP, HNRNPDL, SH3KBP1, ARHGEF12, RSL24D1, ARSI, CTAG1A
